neprilysin
Homo sapiens, Harmonizome dataset GeneRIF Biological Term Annotations

Set type: biological term
Association: gene-biological term associations from literature-supported statements describing functions of genes
Measurement: association by literature curation

Genes (10):
ACE, ACE2, APP, DDR1, DPP4, FASLG, IDE, MME, PPP1CA, TAC1
